# HP_UNILATERAL_RENAL_HYPOPLASIA

Organism: Homo sapiens
Source: MSigDB 2026.2.Hs, Human Phenotype Ontology

Unilateral renal hypoplasia. One sided hypoplasia of the kidney. [HPO_CONTRIBUTOR:Eurenomics_fschaefer]

Members (7):
ALDH3A2 C2CD3 H4C5 HRAS MCM5 PLXNA1 SIX5

Exact source: HP:0012583
